Organism: Homo sapiens
Source: Human Phenotype Ontology gene annotations

Genes with this phenotype in their diseases (2):
- BUD13 (BUD13 spliceosome associated protein): achalasia-progeroid syndrome (OMIM:621123, 1/4)
- ARSK (arylsulfatase family member K): mucopolysaccharidosis, type 10 (OMIM:619698, 2/4)

Phenotype: Thickened aortic valve cusp
An abnormally increased thickness of a leaflet of the aortic valve.
Identifier: HP:0031568
Parent terms: is a Abnormal aortic valve cusp morphology
